Curated Gene Ontology annotations of one organism
Evidence codes: EXP inferred from experiment; IDA direct assay; IPI physical interaction

protein binding (molecular function, GO:0005515)
- L (RNA-directed RNA polymerase L): enables, IPI with UniProtKB:O00571 PMID:29261807; enables, IPI with UniProtKB:P09992 PMID:29261807; enables, IPI with UniProtKB:P11940 PMID:29261807
- Z (RING finger protein Z): enables, IPI with UniProtKB:P06730 PMID:11575918
- N (Nucleoprotein): enables, IPI with UniProtKB:P14240 PMID:29261807

RNA-templated viral transcription (biological process, GO:0039696)
- L: involved in, IDA PMID:10729120
- N: involved in, IDA PMID:10729120

negative stranded viral RNA replication (biological process, GO:0039689)
- L: involved in, IDA PMID:10729120
- N: involved in, IDA PMID:10729120

symbiont-mediated suppression of host NF-kappaB cascade (biological process, GO:0085034)
- N: involved in, EXP PMID:22532683

viral budding from plasma membrane (biological process, GO:0046761)
- Z: involved in, IDA PMID:15452271

Organism: Lymphocytic choriomeningitis virus (strain Armstrong)
